LAMA84
Homo sapiens, Harmonizome dataset Achilles Cell Line Gene Essentiality Profiles

Human chronic myeloid leukemia in blast crisis; established from the peripheral blood of a 29-year-old woman with chronic myeloid leukemia. (BRENDA Tissue and Enzyme Source Ontology, BTO_0004465)

Set type: cell line
Association: gene-cell line associations by sensitivity of cell line to gene knockdown
Measurement: relative cell proliferation

Increased fitness (370):
ZNF571 SLITRK5 ABCC13 WT1 CCNL1 USP18 FNDC3B LRSAM1 SP3 SDS PIK3CD AGBL3 DYNLT3 RGR GATA4 SLC17A2 AMPD3 SPDEF OR12D3 CYP17A1 PSMD5 FGF13 POFUT4 PTGER1 BACH2
MED17 PPFIBP1 RNASE6 RAX CX3CR1 SYT3 BRD8 SKAP1 SMPDL3B HIF1A RPGR GUCA2A RPP25 NECTIN2 FGFR1 IL25 SLC16A7 MAN1A2 HNRNPA0 KRT6B ADORA1 SOHLH1 PCDHB9 ZNF521 GDF15
SLC22A12 SLCO2A1 ELMO3 PRKCQ UROD CAMK1D ARPC5 ZNF610 P2RY8 ZRANB2 SGPP1 UBXN6 SYT1 ANK3 NUDT13 CACNA1F MXD3 RNF138 PLCH1 LMO1 CYP4A22 RAB11FIP5 GPX1 HK3 EZR
RNF113A METAP1 TMED3 FOSL2 ITGA4 CALML4 LAMP1 MMP23B RNF217 INSM1 PCCA ZNF282 H4C13 RUNDC3A EYS PCSK6 CYP11A1 SLC7A2 CELF3 PDIA6 GPR31 CHRM4 KLHL9 SUCLG2 ZCCHC3
CALML3 NCOA2 ARHGAP39 TBX21 SLX9 OR3A2 RACGAP1 ACCS HOXD11 IQGAP2 SLC26A11 LRP3 APLP1 APOA5 FCGR1A SPARC FGF21 RHOT1 CACNA2D2 HHAT EEF1D MYCBP2 EPM2A BMP7 SRPRB
TRIM54 TRIM33 KRT6A SEMA3D PCDHGB3 CYSLTR1 GFPT2 OR2S2 SGCB IGFBP1 PHACTR3 SOX30 ZNF197 PON2 BCL2L10 MLC1 ARPC4-TTLL3 PRKAA1 MMP23A SLC12A5 IL10RB NUP107 GUCA1A AGPAT2 LY75
BMAL1 CCR7 ITGB4 GALNT13 KIF16B C5AR1 BRF2 LSR TTLL4 FLNB TRIM45 FZD9 ITPR3 NHERF2 CTRL YWHAZ PPP2R3A AUP1 ARHGEF19 ZNF800 RAX2 FOXC1 CYP21A2 VTI1A CNGA3
KRT12 F11R NR6A1 AJAP1 PI4KAP1 KLK1 MNT CTDSP1 SSX2 CHST1 ADGRD2 RTP1 CRYBB1 PPM1D ZC3HAV1 ADAMTS9 RAB43 DDR2 BATF DIDO1 PEX1 GRK7 LANCL2 TMED2 ARHGEF12
ATP6V1G2 COBL MYF6 H3C11 H2AB2 ZFP91-CNTF HHEX SLC33A1 ADGRG5 ZNF689 PPP1R1A TTF2 PTDSS1 ARL1 SMAD2 MMP2 OR13A1 SSX2B CD209 IL10 SMPD1 SPSB1 EFHC1 FLG2 DDX60
MLLT1 PTGR2 GPR119 FERMT1 PLCB2 OGFOD2 PLCB3 SGCE CNTF PRDM12 CX3CL1 GTPBP3 IL1B UBE2G1 RASAL1 CYP21A1P TMED7 SLC3A2 PPP2R3B ALDH1B1 UBE2R2 ADAMTS3 PRSS12 UTRN UBE2D3
HOXC8 SLC39A7 NTAN1 CTCF RBBP7 CSNK1E ARID1B SNAPC4 CLEC4F MRRF CRYAA SYNPR OR2J2 ACOX3 TRIM36 SNX15 LOC390705 SCRT1 ATRX RC3H2 SYT9 RNF144B MTA3 KCNA6 GGH
CACNA2D3 CLDN14 HS6ST3 SSX3 TLR6 MMD2 MORC3 NELL2 ABL2 HOXC11 SYCP2L PNPLA5 KCNJ4 MED28 INSR POLN KCNJ9 HMSD CBLIF OR52W1 PDE11A ZNF345 SLC10A2 SLC22A9 TAS2R9
BAG1 RREB1 PDE6B JAG2 PCDHGA5 SLA2 DNASE1L2 SSX7 DDB2 GREB1 POLR1C ANXA7 ADGRE3 LYPLA1 IL1RAPL2 RHD MED13L SLC28A1 ARHGAP24 ESCO1 BAZ1B EPHB1 POLG2 PRSS33 IL1R1
FOXD2 NUDT6 ZNF135 SIRT1 GPR65 ZNF37A SERPINA4 ARAP1 IKZF5 ATP8A2 CYP2B6 TXNDC8 PLCD3 ADRB2 ACO1 RGL4 UBE2L3 WDR44 EDN1 OXSM ARL2-SNX15 NPR2 TRPM4 RARB PPA1
PTGDS CRADD ZNF358 SLC7A5 PCDHB11 CRMP1 OCRL GRIA4 FOXD4L4 BCAR3 PHF1 OR1E1 TSC22D4 COX8A CCR10 AKT3 SLC25A18 SLC16A5 IMMP1L NGF

Decreased fitness (375):
ABL1, NAMPT, WWTR1, PPFIA2, MAX, PBX2, PAICS, SNX29, CBFA2T3, ZNF281, ATIC, YPEL2, LTB4R, CCDC146, ILF3, BCR, SHC1, DDX41, PIP5KL1, HDAC7, IMPDH2, TXN, PEG3, ZEB2, ZBTB16,
DDX27, ZFP36L2, POLR2J4, PCDHA6, OGT, SOS1, EIF6, AHCY, ME2, EZH2, CTR9, CARS1, SHLD2, GRB2, HTR2C, SRRT, HSPD1, NT5M, CBX2, GLRX2, ADSS2, HSD17B10, GDPD2, MIF, DLST,
PABPN1, FXYD1, PPP2R2A, PSMB6, SLC16A6, TRNT1, SPI1, MPO, PABPC1, GAPDH, SMU1, TOPORS, STAT5B, PRPF6, CUL3, PEDS1, MAP4K3, LOC441528, MYB, ST6GALNAC6, KCNJ10, HNRNPL, LEO1, H1-10, TRPM5,
TWF2, SF3B2, ZNF623, UBR5, SYNCRIP, TFCP2L1, IFNA8, PSMD1, EMSY, ZNF566, LIMK2, C8A, KRTAP23-1, NCBP2, MTHFD1, ENSA, GEMIN2, TAF3, CLCNKB, ZNF766, SLC2A9, UBTF, ENO1, NRF1, STEAP3,
SMARCB1, S100B, ESPL1, NUAK1, CKLF-CMTM1, OGDH, NAA38, PSMB7, NUP205, FDPS, NUP153, CSE1L, KDM4A, SERPINA6, AK2, DPP4, HNRNPA1L2, DOP1A, MVD, PSMA7, ECD, RBM8A, SRSF7, FMNL1, ATP2C2,
ATP1A4, CAD, INA, POU2F3, GLS, RPS6KA1, ALDH2, NOS2, PSMC4, PTGR1, CFD, PTRH2, AKAP8, H2AC15, CNOT4, CTPS2, BCL7A, SUPT16H, POM121C, BCL2L2-PABPN1, TAF10, UBB, HSPA9, PRKY, ERH,
SPCS2, MYC, OR3A3, CD163, PRKACA, SCGB1A1, SF3B4, RPE, MLKL, FOXA3, ISCU, SNRPD1, MGAT4C, GPR22, TAS2R60, RANBP2, ACSL3, CKAP5, OR52B2, SEM1, ILF2, ZNF227, EBNA1BP2, PTPA, OPN5,
TENT4A, CLCA1, KISS1R, OSGEP, EHMT1, CXCL2, TPO, ADGRE5, RRM1, USP1, MT3, FCGR2C, MYO1A, DPEP2, COTL1, CDK19, DDX3X, NDN, UCN, POLR2C, AP2M1, STAT6, ZC3HC1, MBL2, IARS2,
IFNA21, EIF2B2, BARHL1, CCL19, PPID, SLC12A8, PPP4R1, SP7, CHST12, MMP15, ATP6V1D, PSMA2, SELE, PSMC1, DHX58, NAA10, TFAP4, SMARCC1, PSMC6, WHR1, TAS1R2, KDM1A, GOT2, CYB5R3, RBM39,
SNRNP200, SIX4, ZNF702P, DARS1, GTF2A2, POLM, SP1, PPP4C, NUB1, RPS15A, STX4, HNRNPK, RPS27A, PTS, RAB1B, NUP98, PRMT1, MSMO1, HUWE1, NIT1, PPP1CA, CBFB, TPR, H2AC17, RNPS1,
TPSD1, SENP5, CBLL1, MED19, TPST2, GTF2A1, FRK, LARGE2, IGFBP6, CDK13, TARDBP, HIBCH, LHB, NCOR1, DHX30, SNAPC2, CD1C, CCNB1IP1, ENTPD3, POU2AF1, PLPPR2, SMARCA4, SNRPB, ZNF236, TAL1,
POP7, PURA, CNBP, SRD5A1, NONO, PRDM11, HS6ST1, TANK, TRIM23, ZBTB17, ACAD9, E2F1, PRPF8, CKM, METRN, RPS6, FN3K, PLA2G2A, MEN1, PNPT1, PCDHB5, PLAG1, HTR4, ZNF621, QARS,
HSPA14, DNAJC12, SET, POM121, NACA2, ENPP5, GHSR, ADORA3, EPX, IL1RAP, DDX5, PTCH1, XYLB, RPS6KA4, SLC39A4, GAMT, UCK1, VPS29, CNKSR2, SLC16A12, ACTL6A, OVCA2, ASRGL1, DIO2, TRIP11,
TAAR2, KDM4C, MAP7D1, GLT8D1, MST1R, SLC19A3, TLR4, VILL, TGFBR2, UBA2, WDR33, PMPCB, GPX4, ARHGEF4, RYR1, ZNF805, HLA-DQA1, TECTA, SLC7A1, CD248, TACC3, BCL2L1, PPP2R5A, OR4K17, DHTKD1,
TGIF2, IRF2BP2, GAK, RRM2, MMP26, INTS4, EIF4G1, PARP8, MED12, POLR2I, BRD2, RANBP1, GSS, POLR2F, CDC5L, EIF3F, ABCB9, INTS6, AURKB, KCNN1, POLR2D, SMC2, POLR2K, UBA52, TCEA1
